# skeletal muscle satellite cell migration

Organism: Canis lupus familiaris
Source: Gene Ontology annotations
Aspect: biological process
Evidence codes: ISS sequence or structural similarity

The orderly movement of a skeletal muscle satellite cell from one site to another. Migration of these cells is a key step in the process of growth and repair of skeletal muscle cells.

Genes annotated directly (1):
- RHOA (ras homolog family member A): involved in, ISS

Identifier: GO:1902766
Parent terms: is a cell migration
